Organism: Macaca mulatta
Source: Gene Ontology annotations
Aspect: biological process
Evidence codes: IEA electronic annotation; ISS sequence or structural similarity

Genes annotated directly (2):
- HPGD (15-hydroxyprostaglandin dehydrogenase): involved in, ISS
- NRIP1 (nuclear receptor interacting protein 1): involved in, IEA

GO term: ovulation
The release of a mature ovum/oocyte from an ovary.
Identifier: GO:0030728
Parent terms: is a multicellular organismal reproductive process; part of female gamete generation
Child terms with annotated genes: ovulation from ovarian follicle (1)
